Organism: Homo sapiens
Source: Harmonizome
SNP-phenotype associations curated by ClinVar users from various sources

DNM2, GDAP1, MPZ, SDHC (Charcot-Marie-Tooth)
HAAO, KYNU, NADSYN1, WBP11 (Vertebral)
BAAT, SLC10A1, TJP2 (Hypercholanemia)
SCAPER (ID)
WNT1 (OSTEOPORO)
SCN2A, SLC25A4 (Vertigo; An abnormal sensation of spinning while the body is actually stationary. (Human Phenotype Ontology, HP_0002321))
MYOCD (Megabladder)
FGFR1, FREM1 (Trigonocephaly; Wedge-shaped, or triangular head, with the apex of the triangle at the midline of the forehead and the base of the triangle at the occiput. (Human Phenotype Ontology, HP_0000243))
MITF, PAX6, PIGL (Coloboma; An eye disease characterized by missing pieces of tissue in structures that form the eye, such as the iris, retina, choroid or optic disc. (Human Disease Ontology, DOID_12270))
CNGA3 (Monochromacy; Complete color blindness, a complete inability to distinguish colors. Affected persons cannot perceive colors, but only shades of gray. (Human Phenotype Ontology, HP_0007803))
ATAD1, GLRA1, GLRB, GPHN, SLC6A5 (Hyperekplexia)
ASXL1, TSEN54 (Hypertonia; A condition in which there is increased muscle tone so that arms or legs, for example, are stiff and difficult to move. (Human Phenotype Ontology, HP_0001276))
MMAB, MVK (Hyperimmunoglobulin)
FLNB, SLC26A2 (Atelosteogenesis; OMIM mapping confirmed by DO. [SN]. (Human Disease Ontology, DOID_0050648))
MRE11 (Depression; A condition characterized by pervasive dysphoric mood, loss of interests, and inability to experience pleasure. (Human Phenotype Ontology, HP_0000716))
SMARCAD1 (Adermatoglyphia)
IL18BP (Hepatitis)
FBF1, TTR (Hyperthyroxinemia)
NANOS3 (HYPERTENS)
PIK3CA (MACRODACT)
SLC6A8 (Rhombencephalosynapsis)
CXCR4 (Warts)
FANCB, PTEN, SALL1 (VACT)
ABCD1 (Encephalitis; Encephalitis is a nervous system infectious disease characterized as an acute inflammation of the brain. The usual cause is a viral infection, but bacteria can also cause it. Cases can range from mild to severe. For mild cases, you could have flu-like symptoms. Serious cases can cause severe headache, sudden fever, drowsiness, vomiting, confusion and seizures. (Human Disease Ontology, DOID_9588))
LPL (Hyperlipidemia; Abnormally high level of lipids in blood.. Conditions with excess LIPIDS in the blood. (Experimental Factor Ontology, EFO_0003774))
DLL3, GJA1, HOXD13, LMBR1, PLEKHG2, TULP1 (Syndactyly; A synostosis that results_in the fusion of two or more digits. (Human Disease Ontology, DOID_11193))
AFF2 (FR)
CELA2A, KCNJ11, WFS1 (Diabetes)
AGXT, SLC26A1 (Hyperoxaluria; Increased excretion of oxalates in the urine. (Human Phenotype Ontology, HP_0003159))
SLC29A3 (Dysosteosclerosis)

Collection: ClinVar Gene-Phenotype Associations 2025
